Relations of Homo sapiens TMPRSS11E in curated interaction databases, through Pathway Commons

TMPRSS11E interacts with ACOT1 (BioGRID) [PMID 33961781]; DBNL (BioGRID) [PMID 33961781]; GATM (BioGRID) [PMID 33961781]; HNF4A (BIND) [PMID 14988562]; KPRP (BioGRID) [PMID 33961781]; MEOX2 (BioGRID) [PMID 32296183]; RAB4A (BioGRID) [PMID 33961781]; RSPRY1 (BioGRID) [PMID 33961781]; SBK2 (IntAct/BioGRID) [PMID 32707033]; SERPINA12 (BioGRID) [PMID 33961781]; SRC (BioGRID) [PMID 33961781]; SYT6 (BioGRID) [PMID 33961781]; TM2D3 (BioGRID) [PMID 33961781].